Organism: Homo sapiens
Source: ChEA3 tissue library, brain
Content: genes co-expressed with the factor in samples of this tissue

Co-expressed genes (300):
PHOX2A, PRELID1P4, DPPA3P2, LHX1, TUBB2B, KRT8, KRT18, RBFOX2, MAB21L2, JUP, CD24, RPL17P45, CDH3, SCRT2, COP1P1, CDH1, GABRP, SPINT1, TFAP2B, WNT6, KANK4, CLDN6, DSP, SKOR2, GATA3,
ANO9, RHOXF1P1, BNC1, CTC-412M14.6, GDAP1L1, ROBO3, DCC, EBF3, ITGB6, VTCN1, VGLL1, HAND1, KDM6B, KRT19, CTB-60B18.23, RBBP8NL, PKP3, GPC2, REM2, PRR15, PTPRF, ELAVL3, FBN3, MYL7, PHF21B,
POU4F1, ESRP1, CLDN7, CRYBG2, TRAV13-2, MFSD6L, RHOXF1P3, RP11-111A24.1, SLC2A3, HSPG2, HAPLN1, DPYSL3, LZTS1, PRSS8, NBPF13P, UNCX, ACTG1, EPCAM, GS1-257G1.1, AFAP1, GRHL2, LYPD6B, KLHL35, NHLH1, EPB41,
SP6, EBF1, TLX3, CYTH2, IGF2, SBK1, ANXA3, EPS8L2, RHOXF1P2, CGB7, GDF6, ACMSD, SEMA3F, FNBP1L, NEFM, TPM1, KDF1, RP11-111A24.2, TINAGL1, KB-1269D1.8, ENPEP, ADAMTSL4, HMX2, LMX1B, MYT1,
ST14, NREP, RP11-502M1.1, ANKS1A, IGSF3, INSM1, MIDN, CTB-60B18.22, CPZ, DSC2, AP1M2, STMN2, MAB21L1, TRIM67, ZBED2, LHX5, BCAM, NRBF2P5, LAMA5, INA, SACK1B, MAP6, KCNH2, PPIAP28, PKP2,
TACC1P1, NBEAL2, NNAT, SLC7A5, FIMP1, CNOT12, CST6, F11R, CRACD, CBFA2T3, OVOL1, PPP1R18, SMARCA4, RP11-546B8.6, RTN4RL2, FREM2, RP1-228P16.1, SMPD3, CTSV, PTGES3P3, PPP1R1A, SACK1H, NOL4L, RAB25, CSNK1E,
TBX3, CELF3, RNF44, MPZL1, PRSS22, CBFA2T2, DSG2, TAGLN3, EEF2, CTAGE8, EDDM3A, TMSB10, ACTC1, DOK4, ADAMTS7, PRRT4, POU3F1, SHLD1, PLXNA3, SEMA6C, AGRN, TUBB, MST1P2, SF3A2, PGLYRP4,
NXPH4, CDC42BPG, KRT18P28, AC094019.4, PLXNA1, FOXE3, TMEM185AP1, PTK7, ARHGEF34P, LBH, VIT, PERP, WDR86, LAD1, ADGRG1, KRT7, SPINT2, CITED2, CRABP1, RGMB, CARM1, RP3-347M6.2, FARSBP1, SLC27A6, PCBP4,
MNT, COL17A1, CDX2, NSG1, COL12A1, SRC, MSTO2P, ARHGEF5, KCNK5, S100A11, NHSL3, LAMB1, LRATD2, TP63, SETP20, GMIP, ZSWIM4, TUBB3, SLCO2A1, ISYNA1, ANKRD63, EIF4HP1, BCL9L, TPT1P6, SEMA3D,
TJP3, HNRNPA1P63, CASR, TRIM28, MARCKSL1, H3-3A, ZNF703, TMEM163, POU2F2, RP11-761N21.2, AMOT, TEAD3, DPYSL5, CTD-2566J3.2, AKAP8L, PLPPR3, AFDN, JPT1, HDAC2, EDNRA, MAPKAPK2, CDC50B, ZNF608, ZFTA, LAMC2,
EPS8L1, AHNAK, FLNB, GREB1L, COL5A1, PDLIM7, ZMIZ1, HPGD, ARID3B, EBF2, TNFSF15, AMOTL2, CCNI, LSR, MLLT11, DOT1L, AC092610.12, DDAH2, CGN, MEX3A, AP1S2, AC068491.3, AC017083.2, PERM1, CSDE1,
ARK2C, ARID3A, KHSRPP1, DISP3, BAZ2A, TLCD3B, SKOR1, TPSP2, EFNA2, HOXA3, STK26, PRAG1, ACSF2, ADAMTS18, NKAIN1, HOXA4, BASP1, STXBP2, MAGED4, TNFRSF19, FSCN1, MEIS2, CDKN1C, KDM4B, RHOU

Transcription factor: TFAP2A (transcription factor AP-2 alpha)
